# chronic granulomatous disease

Organism: Homo sapiens
Source: Rat Genome Database disease ontology annotations
Evidence codes: EXP inferred from experiment; IAGP association of genotype and phenotype; IDA direct assay; IEP expression pattern; TAS traceable author statement

A phagocyte bactericidal dysfunction characterized by an inability to resist repeated infectious diseases and a tendency to develop chronic inflammation. Life-threatening recurrent fungal and bacterial infections affecting the skin, lungs, liver, lymph nodes, and bones may occur along with swollen areas of inflamed tissues known as granulomas that can be widely distributed.

Genes annotated directly (10):
- CYBA (cytochrome b-245 alpha chain): EXP from CTD PMID:2243141; IAGP from ClinVar; IAGP from ClinVar PMID:10759707; 13 more
- CYBB (cytochrome b-245 beta chain): EXP from CTD PMID:11045425; IAGP from ClinVar; IAGP PMID:11122248; 7 more
- G6PD (glucose-6-phosphate dehydrogenase): EXP from CTD PMID:4125296
- IFNG (interferon gamma): IDA PMID:22883043
- NCF1 (neutrophil cytosolic factor 1): IAGP from ClinVar; IAGP PMID:7678602; TAS PMID:2393022
- NCF2 (neutrophil cytosolic factor 2): IAGP from ClinVar; IAGP from ClinVar PMID:10498624; IAGP from ClinVar PMID:25741868; 1 more
- NCF4 (neutrophil cytosolic factor 4): IAGP from ClinVar; IAGP from ClinVar PMID:16880254
- RNF157 (ring finger protein 157): IAGP from ClinVar PMID:25741868
- TLR5 (toll like receptor 5): IEP PMID:18155283
- TLR9 (toll like receptor 9): IEP PMID:18155283

Further genes annotated to more specific terms (6):
- CYBC1 (cytochrome b-245 chaperone 1)
- OTC (ornithine transcarbamylase)
- RAG1 (recombination activating 1)
- RAG2 (recombination activating 2)
- RBPJ (recombination signal binding protein for immunoglobulin kappa J region)
- RSPH9 (radial spoke head component 9)

Identifier: DOID:3265
Synonyms: autosomal recessive chronic granulomatous disease; Bridges-Good syndrome; CGD; chronic granulomatous diseases; congenital dysphagocytosis; Quie syndrome
Parent terms: is a phagocyte bactericidal dysfunction
Child terms with annotated genes: autosomal recessive chronic granulomatous disease 2 (2); autosomal recessive chronic granulomatous disease 1 (1); autosomal recessive chronic granulomatous disease 4 (1); autosomal recessive chronic granulomatous disease 3 (1); X-linked chronic granulomatous disease (3); autosomal recessive chronic granulomatous disease 5 (1); combined cellular and humoral immune defects with granulomas (4)
